METABOLITE LEVELS (HVA/MHPG RATIO)
Homo sapiens, Enrichr library GWAS Catalog 2025

Set type: genes mapped to variants associated with a trait
Resource: https://www.ebi.ac.uk/gwas

Genes (14):
SEC14L5, SENP8, CSMD2, NRXN1, MYO9A, GRAMD2A, NR2E3, RAB10, DRC1, CACNB2, OTOF, TPD52, EFCAB11, PPL
